# holo-[acyl-carrier-protein] synthase activity

Organism: Macaca mulatta
Source: Gene Ontology annotations
Aspect: molecular function
Evidence codes: IBA biological aspect of ancestor; IEA electronic annotation

Catalysis of the reaction: CoA + substrate-serine = adenosine 3',5'-bisphosphate + substrate-serine-4'-phosphopantetheine. The transfer of the 4'-phosphopantetheine (Ppant) co-factor from coenzyme A to the hydroxyl side chain of the serine residue of acyl- or peptidyl-carrier protein (ACP or PCP) to convert them from the apo to the holo form.

Genes annotated directly (1):
- AASDHPPT (aminoadipate-semialdehyde dehydrogenase-phosphopantetheinyl transferase): enables, IBA; IEA

Identifier: GO:0008897
Synonyms: 4'-phosphopantetheinyltransferase activity; alpha-aminoadipate reductase phosphopantetheinyl transferase activity; phosphopantetheinyltransferase activity
Parent terms: is a phosphotransferase activity, for other substituted phosphate groups
